TES
Homo sapiens, miEAA, miRTarBase mature

microRNAs (59):
hsa-let-7a-3p, hsa-let-7b-3p, hsa-let-7b-5p, hsa-let-7f-1-3p, hsa-miR-1178-3p, hsa-miR-1273h-5p, hsa-miR-130b-3p, hsa-miR-149-3p, hsa-miR-16-5p, hsa-miR-1827, hsa-miR-186-5p, hsa-miR-19b-3p, hsa-miR-219b-3p, hsa-miR-300, hsa-miR-302f, hsa-miR-30b-3p, hsa-miR-30c-1-3p, hsa-miR-30c-2-3p, hsa-miR-3122, hsa-miR-340-5p, hsa-miR-34a-5p, hsa-miR-3617-5p, hsa-miR-3689a-3p, hsa-miR-3689b-3p, hsa-miR-3689c,
hsa-miR-371b-5p, hsa-miR-373-5p, hsa-miR-381-3p, hsa-miR-3913-5p, hsa-miR-3929, hsa-miR-4478, hsa-miR-450a-1-3p, hsa-miR-4666a-3p, hsa-miR-4698, hsa-miR-4722-5p, hsa-miR-4728-5p, hsa-miR-485-5p, hsa-miR-5002-5p, hsa-miR-599, hsa-miR-616-5p, hsa-miR-641, hsa-miR-6513-5p, hsa-miR-665, hsa-miR-6779-5p, hsa-miR-6780a-5p, hsa-miR-6785-5p, hsa-miR-6788-5p, hsa-miR-6799-5p, hsa-miR-6882-5p, hsa-miR-6883-5p,
hsa-miR-6884-5p, hsa-miR-7106-5p, hsa-miR-7151-5p, hsa-miR-7158-5p, hsa-miR-7160-5p, hsa-miR-8063, hsa-miR-887-5p, hsa-miR-98-3p, hsa-miR-98-5p
